# PMC4955732-NIHMS790110-supplement-2.pdf-4-PRDM1 PRDM1

Organism: Homo sapiens
Source: Enrichr library Rummagene transcription factors
Set type: gene sets mined from supplementary tables of open-access papers
Resource: https://rummagene.com/

Genes (17):
- TMEM71 (transmembrane protein 71)
- SLC35F3 (solute carrier family 35 member F3)
- RGS1 (regulator of G protein signaling 1)
- SCARB2 (scavenger receptor class B member 2)
- RAB37 (RAB37, member RAS oncogene family)
- RCBTB2 (RCC1 and BTB domain containing protein 2)
- TGFBR3 (transforming growth factor beta receptor 3)
- SMAD3 (SMAD family member 3)
- TRIB2 (tribbles pseudokinase 2)
- ST3GAL5 (ST3 beta-galactoside alpha-2,3-sialyltransferase 5)
- SLC9A3 (solute carrier family 9 member A3)
- PTGER2 (prostaglandin E receptor 2)
- SPNS3 (SPNS lysolipid transporter 3, sphingosine-1-phosphate (putative))
- RTP4 (receptor transporter protein 4)
- TRANK1 (tetratricopeptide repeat and ankyrin repeat containing 1)
- SESN3 (sestrin 3)
- SOS1 (SOS Ras/Rac guanine nucleotide exchange factor 1)

Study: PMC4955732
